Organism: Homo sapiens
Source: Enrichr library Rummagene signatures
Set type: gene sets mined from supplementary tables of open-access papers
Resource: https://rummagene.com/

Labelled up (66):
- BRSK2 (BR serine/threonine kinase 2)
- STON2 (stonin 2)
- NEFH (neurofilament heavy chain)
- EMB (embigin)
- KIF1A (kinesin family member 1A)
- ENO2 (enolase 2)
- LY6G6D (lymphocyte antigen 6 family member G6D)
- WNT5A (Wnt family member 5A)
- MYD88 (MYD88 innate immune signal transduction adaptor)
- LYPD6B (LY6/PLAUR domain containing 6B)
- INA (internexin neuronal intermediate filament protein alpha)
- ERC2 (ELKS/RAB6-interacting/CAST family member 2)
- CX3CL1 (C-X3-C motif chemokine ligand 1)
- PDE4B (phosphodiesterase 4B)
- GABRA2 (gamma-aminobutyric acid type A receptor subunit alpha2)
- NPY1R (neuropeptide Y receptor Y1)
- CELSR1 (cadherin EGF LAG seven-pass G-type receptor 1)
- CABP1 (calcium binding protein 1)
- GRIA3 (glutamate ionotropic receptor AMPA type subunit 3)
- KCNK2 (potassium two pore domain channel subfamily K member 2)
- SRCIN1 (SRC kinase signaling inhibitor 1)
- PCDH17 (protocadherin 17)
- ITGA7 (integrin subunit alpha 7)
- MYO5B (myosin VB)
- SYT10 (synaptotagmin 10)
- SCGN (secretagogin, EF-hand calcium binding protein)
- ATP8A1 (ATPase phospholipid transporting 8A1)
- GABRB2 (gamma-aminobutyric acid type A receptor subunit beta2)
- CNTNAP4 (contactin associated protein family member 4)
- PTPRO (protein tyrosine phosphatase receptor type O)
- DMTN (dematin actin binding protein)
- SYNPR (synaptoporin)
- CDH2 (cadherin 2)
- NPTXR (neuronal pentraxin receptor)
- FGFR2 (fibroblast growth factor receptor 2)
- CD24 (CD24 molecule)
- CTNND2 (catenin delta 2)
- KCNC1 (potassium voltage-gated channel subfamily C member 1)
- NRCAM (neuronal cell adhesion molecule)
- RAB3C (RAB3C, member RAS oncogene family)
- KCNC4 (potassium voltage-gated channel subfamily C member 4)
- ADCY8 (adenylate cyclase 8)
- NTRK2 (neurotrophic receptor tyrosine kinase 2)
- IGSF9 (immunoglobulin superfamily member 9)
- PDYN (prodynorphin)
- NRG2 (neuregulin 2)
- LYPD1 (LY6/PLAUR domain containing 1)
- GAD1 (glutamate decarboxylase 1)
- CTNNA2 (catenin alpha 2)
- GABRQ (gamma-aminobutyric acid type A receptor subunit theta)
- IGSF9B (immunoglobulin superfamily member 9B)
- NRXN2 (neurexin 2)
- GPM6A (glycoprotein M6A)
- GPM6B (glycoprotein M6B)
- SPARCL1 (SPARC like 1)
- APBB2 (amyloid beta precursor protein binding family B member 2)
- CACNA1E (calcium voltage-gated channel subunit alpha1 E)
- SHISA9 (shisa family member 9)
- SLC18A1 (solute carrier family 18 member A1)
- TPD52 (tumor protein D52)
- PRKCZ (protein kinase C zeta)
- MAL2 (mal, T cell differentiation protein 2)
- CACNA1B (calcium voltage-gated channel subunit alpha1 B)
- CUX2 (cut like homeobox 2)
- CAMKV (CaM kinase like vesicle associated)
- DES (desmin)

Set: PMC9023813-mmc6.xlsx-GO Analysis On UP -Epi specfic-Unnamed 28
Study: PMC9023813
